Organism: Drosophila melanogaster
Source: Gene Ontology annotations
Aspect: biological process
Evidence codes: IBA biological aspect of ancestor

Genes annotated directly (1):
- Hdc (Histidine decarboxylase): involved in, IBA

GO term: L-histidine catabolic process
The chemical reactions and pathways resulting in the breakdown of L-histidine.
Identifier: GO:0006548
Synonyms: histidine breakdown; histidine catabolism; histidine degradation
Parent terms: is a amino acid catabolic process; is a aromatic amino acid catabolic process; is a imidazole-containing compound catabolic process; is a proteinogenic amino acid catabolic process
